Organism: Homo sapiens
Source: Probes & Drugs

Targets (4):
- FFP: biochemical pActivity 4.1
- LMNA (lamin A/C): biochemical pActivity 4.7
- NPSR1 (neuropeptide S receptor 1): biochemical pActivity 5.5
- KDM4E (lysine demethylase 4E): biochemical pActivity 4.85

Compound: PD226939
